Organism: Homo sapiens
Source: Enrichr library lncHUB lncRNA Co-Expression
Set type: genes whose expression correlates most with the named gene across public RNA-seq samples
Resource: https://amp.pharm.mssm.edu/lnchub/

Genes (100):
- ACAP2 (ArfGAP with coiled-coil, ankyrin repeat and PH domains 2)
- ADNP2 (ADNP homeobox 2)
- ALG10 (ALG10 alpha-1,2-glucosyltransferase)
- ALG11 (ALG11 alpha-1,2-mannosyltransferase)
- ANAPC1 (anaphase promoting complex subunit 1)
- ANKRD17 (ankyrin repeat domain 17)
- AP4E1 (adaptor related protein complex 4 subunit epsilon 1)
- ASCC3 (activating signal cointegrator 1 complex subunit 3)
- ASXL2 (ASXL transcriptional regulator 2)
- ATP13A3 (ATPase 13A3)
- ATR (ATR checkpoint kinase)
- B3GALNT2 (beta-1,3-N-acetylgalactosaminyltransferase 2)
- CCNT1 (cyclin T1)
- CHUK (component of inhibitor of nuclear factor kappa B kinase complex)
- CNOT1 (CCR4-NOT transcription complex subunit 1)
- CPSF2 (cleavage and polyadenylation specific factor 2)
- CSNK1G1 (casein kinase 1 gamma 1)
- CSNK2A3 (casein kinase 2 alpha 3)
- DDI2 (DDI proteasomal shuttling factor 2)
- DDX21 (DExD-box helicase 21)
- DHX36 (DEAH-box helicase 36)
- DIP2B (DIP2 acetate--CoA ligase B (putative))
- DLG1 (discs large MAGUK scaffold protein 1)
- DNAJC13 (DnaJ heat shock protein family (Hsp40) member C13)
- EEA1 (early endosome antigen 1)
- ERCC6L2 (ERCC excision repair 6 like 2)
- EXOC5 (exocyst complex component 5)
- FANCM (FA complementation group M)
- FYTTD1 (forty-two-three domain containing 1)
- GFM1 (G elongation factor mitochondrial 1)
- GMCL2 (germ cell-less 2, spermatogenesis associated)
- GMPS (guanosine monophosphate synthase)
- GNL3L (G protein nucleolar 3 like)
- GSK3B (glycogen synthase kinase 3 beta)
- IARS1 (isoleucyl-tRNA synthetase 1)
- ICE1 (interactor of little elongation complex ELL subunit 1)
- INTS2 (integrator complex subunit 2)
- IREB2 (iron responsive element binding protein 2)
- KIF20B (kinesin family member 20B)
- KPNA1 (karyopherin subunit alpha 1)
- KPNA4 (karyopherin subunit alpha 4)
- LARP4 (La ribonucleoprotein 4)
- LIN54 (lin-54 DREAM MuvB core complex component)
- LRPPRC (leucine rich pentatricopeptide repeat containing)
- LRRC58 (leucine rich repeat containing 58)
- LTN1 (listerin E3 ubiquitin protein ligase 1)
- MFAP3 (microfibril associated protein 3)
- MISFA (mitochondrial sheath formation associated)
- NAA15 (N-alpha-acetyltransferase 15, NatA auxiliary subunit)
- NAA25 (N-alpha-acetyltransferase 25, NatB auxiliary subunit)
- NAA50 (N-alpha-acetyltransferase 50, NatE catalytic subunit)
- NPAT (nuclear protein, coactivator of histone transcription)
- NSUN3 (NOP2/Sun RNA methyltransferase 3)
- NUP153 (nucleoporin 153)
- NUP155 (nucleoporin 155)
- NUP205 (nucleoporin 205)
- OPA1 (OPA1 mitochondrial dynamin like GTPase)
- PAK2 (p21 (RAC1) activated kinase 2)
- PANK3 (pantothenate kinase 3)
- PCYT1A (phosphate cytidylyltransferase 1A, choline)
- PIK3R4 (phosphoinositide-3-kinase regulatory subunit 4)
- POMK (protein O-mannose kinase)
- PPP1R2B (PPP1R2 family member B)
- PRDM10 (PR/SET domain 10)
- PRKDC (protein kinase, DNA-activated, catalytic subunit)
- PRPF40A (pre-mRNA processing factor 40A)
- PTBP3 (polypyrimidine tract binding protein 3)
- QTRT2 (queuine tRNA-ribosyltransferase accessory subunit 2)
- RBAK (RB associated KRAB zinc finger)
- RBM27 (RNA binding motif protein 27)
- RC3H2 (ring finger and CCCH-type domains 2)
- RIF1 (replication timing regulatory factor 1)
- RNF111 (ring finger protein 111)
- RPEL1 (ribulose-5-phosphate-3-epimerase like 1)
- SCYL2 (SCY1 like pseudokinase 2)
- SDE2 (spliceosome associated SDE2)
- SELENOI (selenoprotein I)
- SENP5 (SUMO specific peptidase 5)
- SPRTN (SprT-like N-terminal domain)
- SPTY2D1 (SPT2 chromatin protein domain containing 1)
- STRN (striatin)
- STX17 (syntaxin 17)
- TAF1L (TATA-box binding protein associated factor 1 like)
- TAF2 (TATA-box binding protein associated factor 2)
- TOPBP1 (DNA topoisomerase II binding protein 1)
- TSNAX-DISC1 (TSNAX-DISC1 readthrough (NMD candidate))
- UBE3C (ubiquitin protein ligase E3C)
- UBQLN1 (ubiquilin 1)
- UBXN7 (UBX domain protein 7)
- USF3 (upstream transcription factor family member 3)
- WDR36 (WD repeat domain 36)
- XPO4 (exportin 4)
- XRN1 (5'-3' exoribonuclease 1)
- ZBTB11 (zinc finger and BTB domain containing 11)
- ZFP91 (ZFP91 zinc finger protein, atypical E3 ubiquitin ligase)
- ZFP91-CNTF (ZFP91-CNTF readthrough (NMD candidate))
- ZNF699 (zinc finger protein 699)
- ZNF800 (zinc finger protein 800)
- ZNF805 (zinc finger protein 805)
- ZNF81 (zinc finger protein 81)

Gene set: OPA1-AS1
